Organism: Xenopus tropicalis
Source: Gene Ontology annotations
Aspect: biological process
Further genes annotated only to more specific terms: 1104
Evidence codes: IEA electronic annotation

Genes annotated directly (1):
- prdm1 (PR domain 1): acts upstream of or within, IEA

GO term: cellular developmental process
A biological process whose specific outcome is the progression of a cell over time from an initial condition to a later condition.
Identifier: GO:0048869
Parent terms: is a cellular process; is a developmental process
Child terms with annotated genes: cell fate specification (37); cell fate determination (1); cell differentiation (1104); cell dedifferentiation (1); cell fate commitment (80); cell development (603); cell maturation (16)
